Relations of Homo sapiens MAG in MSigDB transcription factor motif sets, through Pathway Commons

MAG has its expression controlled by ATF3; CUX1; EBF2; LEF1; MAZ; NHLH1; OR5I1; PAX4; RELA; STAT1.